GO term: regulation of cellular response to oxidative stress
Species: Candida albicans SC5314
Database: Gene Ontology annotations
Description: Any process that modulates the frequency, rate or extent of cellular response to oxidative stress.
Identifier: GO:1900407
Parent terms: is a regulation of cellular response to stress; is a regulation of response to oxidative stress
Regulates: regulates cellular response to oxidative stress
Child terms with annotated genes: positive regulation of cellular response to oxidative stress (1)
Aspect: biological process
Evidence codes: IGI genetic interaction; IMP mutant phenotype

Genes annotated directly (6):
- YPD1 (Ypd1p): acts upstream of or within, IMP PMID:39715274
- TRX1 (thioredoxin): acts upstream of or within, IGI with CGD:CAL0000190567 PMID:39715274
- HAP2 (Hap2p): acts upstream of or within, IMP PMID:40937141
- SSK1 (mitogen-activated protein kinase kinase kinase): acts upstream of or within, IGI with CGD:CAL0000180451 PMID:39715274
- PTP3 (tyrosine protein phosphatase): acts upstream of or within, IMP PMID:39715274
- PTP2 (tyrosine protein phosphatase): acts upstream of or within, IMP PMID:39715274

Further genes annotated to more specific terms (1):
ECM7
